Organism: Danio rerio
Source: Alliance of Genome Resources disease annotations
Evidence codes: IEA electronic annotation

Associated genes (1):
- nav3 (neuron navigator 3): implicated via orthology, IEA based on NAV3 (Hsa)

Disease: neurodevelopmental disorder with poor or absent speech, dysmorphic facies, and behavioral abnormalities
An autosomal recessive intellectual developmental disorder characterized by global developmental delay including delays in walking and speech development, with some having hypotonia and inability to walk unsupported and most being nonverbal, intellectual disability ranging from mild to severe, and behavioral features including aggression, hyperactivity, and autism that has material basis in homozygous mutation in the NAV3 gene on chromosome 12q21.
Identifier: DOID:0070815
Synonyms: NAV3-ASSOCIATED NEURODEVELOPMENTAL DISORDER; NEDSFB; NEDUA; UMAIR-ALFADHEL NEURODEVELOPMENTAL DISORDER
Parent terms: is a autosomal recessive intellectual developmental disorder; is a Facies; is a Language Development Disorders
